autosomal recessive intellectual developmental disorder 76
Rattus norvegicus, Rat Genome Database disease ontology annotations

An autosomal recessive intellectual developmental disorder that has material basis in homozygous mutation in the GRIA1 gene on chromosome 5q33.

Identifier: DOID:0081235
Synonyms: Mental Retardation, Autosomal Recessive 76; MRT76
Parent terms: is a autosomal recessive intellectual developmental disorder
Evidence codes: ISO sequence orthology

Genes annotated directly (1):
- Gria1 (glutamate ionotropic receptor AMPA type subunit 1): ISO from OMIM; ISO from ClinVar PMID:23033978
